Organism: Homo sapiens
Source: DisGeNET, all sources
Class: Disease or Syndrome

Score 0.3 or more (1):
- UMOD (uromodulin)

Score below 0.1, mostly text-mined (5):
MUC1, HNF1B, GLI2, HSPA5, KCNJ1

Disease: Hyperuricemic Nephropathy, Familial Juvenile 1
UMLS: C4551496
